PC(18:1(9Z)/15:0)
Homo sapiens, Harmonizome dataset HMDB Metabolites of Enzymes

Link: http://www.hmdb.ca/metabolites/HMDB08099
Set type: metabolite
Association: protein-metabolite associations by manual literature curation
Measurement: association by literature curation

Genes (77):
- ABCB4 (ATP binding cassette subfamily B member 4)
- APOA5 (apolipoprotein A5)
- ARFGAP1 (ARF GTPase activating protein 1)
- ATP10A (ATPase phospholipid transporting 10A (putative))
- ATP10B (ATPase phospholipid transporting 10B (putative))
- ATP10D (ATPase phospholipid transporting 10D (putative))
- ATP11A (ATPase phospholipid transporting 11A)
- ATP11B (ATPase phospholipid transporting 11B (putative))
- ATP11C (ATPase phospholipid transporting 11C (ATP11C blood group))
- ATP8A1 (ATPase phospholipid transporting 8A1)
- ATP8A2 (ATPase phospholipid transporting 8A2)
- ATP8B1 (ATPase phospholipid transporting 8B1)
- ATP8B2 (ATPase phospholipid transporting 8B2)
- ATP8B3 (ATPase phospholipid transporting 8B3)
- ATP8B4 (ATPase phospholipid transporting 8B4 (putative))
- ATP9A (ATPase phospholipid transporting 9A)
- BDH1 (3-hydroxybutyrate dehydrogenase 1)
- CEPT1 (choline/ethanolamine phosphotransferase 1)
- CHKA (choline kinase alpha)
- CHPT1 (choline phosphotransferase 1)
- CLC (Charcot-Leyden crystal galectin)
- LCAT (lecithin-cholesterol acyltransferase)
- LPCAT1 (lysophosphatidylcholine acyltransferase 1)
- LPCAT2 (lysophosphatidylcholine acyltransferase 2)
- LPCAT3 (lysophosphatidylcholine acyltransferase 3)
- LRAT (lecithin retinol acyltransferase)
- LYPLA1 (lysophospholipase 1)
- LYPLA2 (lysophospholipase 2)
- MOGAT2 (monoacylglycerol O-acyltransferase 2)
- PCTP (phosphatidylcholine transfer protein)
- PCYT1A (phosphate cytidylyltransferase 1A, choline)
- PCYT1B (phosphate cytidylyltransferase 1B, choline)
- PEBP1 (phosphatidylethanolamine binding protein 1)
- PEBP4 (phosphatidylethanolamine binding protein 4)
- PEMT (phosphatidylethanolamine N-methyltransferase)
- PITPNA (phosphatidylinositol transfer protein alpha)
- PITPNB (phosphatidylinositol transfer protein beta)
- PITPNM1 (phosphatidylinositol transfer protein membrane associated 1)
- PITPNM2 (phosphatidylinositol transfer protein membrane associated 2)
- PITPNM3 (PITPNM family member 3)
- PLA2G10 (phospholipase A2 group X)
- PLA2G12A (phospholipase A2 group XIIA)
- PLA2G12B (phospholipase A2 group XIIB)
- PLA2G15 (phospholipase A2 group XV)
- PLA2G1B (phospholipase A2 group IB)
- PLA2G2A (phospholipase A2 group IIA)
- PLA2G2C (phospholipase A2 group IIC)
- PLA2G2D (phospholipase A2 group IID)
- PLA2G2E (phospholipase A2 group IIE)
- PLA2G2F (phospholipase A2 group IIF)
- PLA2G3 (phospholipase A2 group III)
- PLA2G4A (phospholipase A2 group IVA)
- PLA2G4B (phospholipase A2 group IVB)
- PLA2G4C (phospholipase A2 group IVC)
- PLA2G4D (phospholipase A2 group IVD)
- PLA2G4E (phospholipase A2 group IVE)
- PLA2G4F (phospholipase A2 group IVF)
- PLA2G5 (phospholipase A2 group V)
- PLA2G6 (phospholipase A2 group VI)
- PLB1 (phospholipase B1)
- PLCD3 (phospholipase C delta 3)
- PLD1 (phospholipase D1)
- PLD2 (phospholipase D2)
- PLD3 (phospholipase D family member 3)
- PLD4 (phospholipase D family member 4)
- PLD6 (phospholipase D family member 6)
- PLSCR1 (phospholipid scramblase 1)
- PLSCR2 (phospholipid scramblase 2)
- PLSCR3 (phospholipid scramblase 3)
- PLSCR4 (phospholipid scramblase 4)
- PLSCR5 (phospholipid scramblase family member 5)
- PLTP (phospholipid transfer protein)
- PNPLA6 (patatin like domain 6, lysophospholipase)
- PTDSS1 (phosphatidylserine synthase 1)
- SCGB1A1 (secretoglobin family 1A member 1)
- SGMS1 (sphingomyelin synthase 1)
- SGMS2 (sphingomyelin synthase 2)
